Compound: Acetylursolic acid
Species: Homo sapiens
Database: Probes & Drugs

Targets (4):
- POLB (DNA polymerase beta): biochemical pActivity 4.4
- RECQL (RecQ like helicase): biochemical pActivity 6.25
- RORC (RAR related orphan receptor C): biochemical pActivity 6.45
- SKA: biochemical pActivity 5.55
